# positive regulation of cell proliferation involved in heart morphogenesis

Organism: Rattus norvegicus
Source: Gene Ontology annotations
Aspect: biological process
Evidence codes: IEA electronic annotation; ISO sequence orthology

Any process that activates or increases the frequency, rate or extent of cell proliferation involved in heart morphogenesis.

Genes annotated directly (4):
- Bmp10 (bone morphogenetic protein 10): involved in, IEA; ISO
- Rbpj (recombination signal binding protein for immunoglobulin kappa J region): involved in, ISO
- Smad4 (SMAD family member 4): involved in, IEA; ISO
- Sox9 (SRY-box transcription factor 9): acts upstream of or within, ISO

Further genes annotated to more specific terms (1):
- Pim1 (Pim-1 proto-oncogene, serine/threonine kinase)

Identifier: GO:2000138
Parent terms: is a positive regulation of cell population proliferation; is a regulation of cell proliferation involved in heart morphogenesis
Regulates: positively regulates cell proliferation involved in heart morphogenesis
Child terms with annotated genes: positive regulation of cardioblast proliferation (1)
